ZNF726 (zinc finger protein 726)
Homo sapiens, ChEA3, GTEx co-expression library

Content: the 300 genes whose expression follows the factor's most closely across GTEx samples

Co-expressed genes (299):
CCNF ATAD5 HELLS TCF19 RAD18 POLE2 CENPA RUMY4 KIF18B MKI67 WDHD1 RUMY2 ZNF724 SPC25 NEIL3 UBE2C MAD2L1 CDK1 POLQ SGO1 CENPK ZNF681 CDT1 KIF11 KIFC1
ZNF675 MCM4 CENPM RAD51AP1 LINC01572 STIL EXO1 RFC5 NUSAP1 XRCC2 BORA ESCO2 RMI2 PCNA PCLAF WDR76 ERCC6L KDM2B RRM2 RUMY1 TMPO KIF20B TONSL FAM111B INCENP
CDCA4 NRAS BUB3 MELK PI4K2B CCNA2 SKA1 MCM2 KIF14 NCAPG RAD54B HJURP ZWINT FBXO5 KIF4A ASPM RFC3 NCAPD2 CKAP2 FANCG NDC1 ZNF695 AURKB GINS4 PAICS
PRC1 CCNB1 TYMS CKAP2L MND1 DEPDC1B DLGAP5 SHCBP1 MASTL CDC23 GTSE1 CENPE RCC2 SKA3 E2F7 MREG ARHGAP11A TPX2 GINS2 CENPI CENPF PRR11 EED BCL2L10 TEDC2
NDC80 CHEK1 PRIM1 FIGNL1 DGUOK-AS1 FANCB CDC6 CEP55 TFDP1 ORC6 ORC1 ZNF430 HMMR TP73 BIRC5 TOPBP1 FEN1 SMC2 PIMREG BRI3BP EZH2 RHNO1 CDCA8 MTFR2 LEO1
CIP2A MCM10 SPC24 CDCA7 BLNK TIMELESS TMEM68 NCAPG2 MMS22L DTYMK ZBTB33 RPL22L1 EME1 RRM1 EDEM1 TK1 HMGA1 PIF1 BRIP1 MCM5 LIG1 DTL GINS1 BRCA2 DNA2
ECT2 TEC ZNF492 ZNF296 RFC4 IKZF2 HPDL NUP205 RNASEH2A SLX4IP PPAT PMAIP1 MYBL2 CLSPN PPIA ZUP1 NUP50 CKS1B C5orf34 SLC35F2 MTBP RACGAP1 TET3 SASS6 GCSAM
AFTPH KIF23 PLK1 FOXM1 MSH2 POP1 CNOT9 FANCI CNOT6 CASP3 SKP2 SF3B3 MCM6 PLK4 DEPDC1 SMC4 TICRR BUB1B CENPH BMAL2 LMNB2 SGPP2 TTF2 KIF20A GEN1
LMNB1 NCAPH MCM3 CCDC138 CAPZA1 BUB1 AP1S3 AMMECR1 PTBP3 IRF4 ZGRF1 PGAM1 CSTF2 MACC1 TOP2A CDK6 ZBED4 SAMD10 ARHGAP11B CDC20 WNT10A VPS33B KNTC1 PPIH OGFRP1
DNMT1 TUBB MAPK6 SUZ12 ADGRF3 RFWD3 RAD54L MIS18A CAND1 ALG10 ENO1 RAD51 PROSER1 INTS2 CSTF3-DT LRBA TP53 NAT10 SRD5A1 FIRRM SPATS2 GTF2H3 BFSP2 MIS18BP1 LY75
HASPIN PALB2 CEPT1 TRAIP HMGCR HNRNPD POU2AF1 SNHG3 FDXACB1 DSCC1 STX18-AS1 IQGAP3 H2AZ1 SNORA62 CPOX H2AX SNRPD1 TNFSF9 POLD1 SLAMF7 CD70 ZNF367 KIF18A CLECL1 ITGA4
CHAF1A ZNF738 VRK1 TLCD1 CCDC137 NPM1 PARPBP TNFRSF13B EXOSC2 BTLA DKC1 RPS2 SNRPA1 AHRR CRYBG1 PMS2 RANBP1 GGH XXYLT1-AS2 SEMA7A TDP1 ZNF714 CDCA5 MALT1
